T cell surface signature (S0)
Homo sapiens, Blood transcription modules (Li and others, 2014)

Genes (27):
- SIT1 (signaling threshold regulating transmembrane adaptor 1)
- LRRN3 (leucine rich repeat neuronal 3)
- CD320 (CD320 molecule)
- CD3G (CD3 gamma subunit of T-cell receptor complex)
- CD6 (CD6 molecule)
- NDFIP2 (Nedd4 family interacting protein 2)
- SIRPG (signal regulatory protein gamma)
- CXCR6 (C-X-C motif chemokine receptor 6)
- CLEC2D (C-type lectin domain family 2 member D)
- GPR171 (G protein-coupled receptor 171)
- GIMAP2 (GTPase, IMAP family member 2)
- CD2 (CD2 molecule)
- CD28 (CD28 molecule)
- TMEM106C (transmembrane protein 106C)
- ITM2A (integral membrane protein 2A)
- FLT3LG (fms related receptor tyrosine kinase 3 ligand)
- SLC37A3 (solute carrier family 37 member 3)
- TMEM263 (transmembrane protein 263)
- ICOS (inducible T cell costimulator)
- LAG3 (lymphocyte activating 3)
- ANKH (ANKH inorganic pyrophosphate transport regulator)
- PTPRCAP (protein tyrosine phosphatase receptor type C associated protein)
- MAL (mal, T cell differentiation protein (MAL blood group))
- SLC38A1 (solute carrier family 38 member 1)
- CD3E (CD3 epsilon subunit of T-cell receptor complex)
- NPDC1 (neural proliferation, differentiation and control 1)
- CCDC167 (coiled-coil domain containing 167)
